Organism: Homo sapiens
Source: miEAA, GO Annotations indirect mature

microRNAs (5):
- hsa-miR-125a-5p
- hsa-miR-218-5p
- hsa-miR-125b-5p
- hsa-miR-30c-5p
- hsa-miR-34a-5p

microRNA set: peptidylglycine monooxygenase activity (GO:0004504)
